Compound: DIPIVEFRIN
Species: Homo sapiens
Database: Probes & Drugs

Targets (12):
- ACHE (acetylcholinesterase (Yt blood group)): inhibitor
- ADRA1A (adrenoceptor alpha 1A): agonist; drug target
- ADRA1B (adrenoceptor alpha 1B): agonist; drug target
- ADRA1D (adrenoceptor alpha 1D): agonist; drug target
- ADRA2A (adrenoceptor alpha 2A): agonist; drug target
- ADRA2B (adrenoceptor alpha 2B): agonist; drug target
- ADRA2C (adrenoceptor alpha 2C): agonist; drug target
- ADRB1 (adrenoceptor beta 1): agonist; drug target
- ADRB2 (adrenoceptor beta 2): agonist; biochemical pActivity 5.15
- ADRB3 (adrenoceptor beta 3): agonist; drug target
- AMPC: biochemical pActivity 5.55
- BCHE (butyrylcholinesterase): substrate
